vacuolar proton-transporting V-type ATPase complex assembly
Arabidopsis thaliana, Gene Ontology annotations

The aggregation, arrangement and bonding together of a vacuolar proton-transporting V-type ATPase complex, proton-transporting two-sector ATPase complex that couples ATP hydrolysis to the transport of protons across the vacuolar membrane.

Identifier: GO:0070072
Parent terms: is a proton-transporting V-type ATPase complex assembly
Aspect: biological process
Evidence codes: IBA biological aspect of ancestor; IEA electronic annotation

Genes annotated directly (5):
- AT1G20770 (coiled-coil protein): involved in, IEA
- AT1G05780 (Vacuolar ATPase assembly integral membrane protein VMA21-like domain-containing protein): involved in, IEA
- AT2G46560 (transducin family protein / WD-40 repeat family protein): involved in, IBA
- AT2G31710 (Vacuolar ATPase assembly integral membrane protein VMA21-like domain-containing protein): involved in, IEA; IBA
- AT5G52980 (ER-based factor for assembly of V-ATPase): involved in, IEA
